# BAZ2B (bromodomain adjacent to zinc finger domain 2B)

Organism: Homo sapiens
Source: ChEA3 tissue library, retina
Content: genes co-expressed with the factor in samples of this tissue

Co-expressed genes (300):
FRYL, AMER2, ZNF292, ADGRV1, ANKRD36, TET1, RORB, FAT3, ANKRD26P4, CSRNP3, PHIP, RGS22, TRDMT1, FOXP2, RP11-112L18.1, ADGRL3, ZEB2, CHD7, SLCO5A1, NPM1P41, CFL1P7, DST, TTC23L, LCORL, RP11-768G7.1,
THAP12P2, TRIM13, NBEA, ILDR2, ANKRD36C, ZNF704, RP11-408A13.2, RP11-648L3.1, HES5, FAM184B, IFNK, RP11-311B14.1, RP11-183E9.2, RP11-598O12.1, HMGB1P41, TTC21B, RP11-759A9.2, ANKRD20A2P, RP11-174C7.3, RP11-606P2.1, ACTG1P18, NANOGP4, CTB-179I1.1, RP11-373N22.4, RP1-209B5.2,
RPL17P19, CNTLN, PCM1, SPINK7, RP1-97D16.1, RP11-131K17.1, HADHAP1, ATF7IP, RP11-616L12.4, MED13L, ZNF638, RP11-428L21.2, WDFY3, ZBTB37, RP11-486G15.1, HMGN2P30, RP11-95P9.1, RP11-393I23.3, GXYLT1P3, CNOT6L, PRDM13, AC073109.2, RPL18P10, RP5-837I24.1, OR9R1P,
RP11-204M4.1, MON2, PSAPL1, RP11-116O11.2, FAHD2P1, RPL7L1P8, PGAM1P9, DDX10P1, SNX18P4, LRP6, CENPC, N4BP2, RP11-342L8.2, AC000374.1, CTB-179I1.2, RP11-441M10.1, ATM, PAG1, HMX1, ZNF385D, RP11-57B24.2, ZBTB10, GS1-165B14.2, POU2F1, RP11-70K10.2,
RP11-195B21.3, N4BP2L2, RP1-28C20.1, LGR4, MBL2, AC092881.1, ST13P20, RP11-885B4.2, RP11-154D3.1, RP11-744O11.2, ANGPTL1, KCNRG, RFX3, EIF4EP3, SNX13, LRRTM3, SCAND3P1, ZNF454, RP5-837I24.5, KALRN, RIF1, IGSF9B, PCDHGB9P, AC006994.1, WDR33,
RP11-712B9.6, CRYBG3, SMLR1, SUGT1, PHB1P7, ZNF484, PHF20L1, ZNF644, MEIS1, MRPS21P3, ZPR1P1, AP000889.1, GJE1, RP11-1023L17.1, RP11-1008M1.1, AC004945.1, RP11-307F22.2, UBR5, RP11-174C7.1, NHLRC2, PCDHB19P, RASGEF1B, CTD-2530H12.5, RPL12P30, SSBP2,
PCDHGB8P, ZNF678, MAGI1, LHX9, GRM8, BTF3P12, THSD7A, PRRT4, CXCR6, AC092835.2, NIPBL, NOTCH1, CTB-118P15.3, RP11-203L2.3, ATAD2B, SLC2A3P2, RPS3AP42, STAG1, RPL21P32, QTMAN, LRRC7, AC159540.14, RP1-134O19.3, CTC-563A5.4, PTPRG,
MED28P8, PHB1P13, RPS20P5, RBM12B, CPSF6, SNX18P8, CREB1, PGBD4P3, VENTXP7, EQTN, PCDHB3, EEPD1, RP11-98H4.4, ANKRD36B, KCTD10P1, RP11-621K7.1, STON2, SNRPGP18, CCDC88A, KDM5A, RP11-657G5.2, AC007312.3, RP11-20P5.2, RP11-665C14.1, TAS2R64P,
PHF3, RP11-146D12.6, RP11-327I22.3, CTC-303L1.1, SAMM50P1, SNRPEP8, ERCC6L2, SPICE1, PROKR1, EPHB2, ZMYM2, NEUROG2, AC145141.1, HMBOX1, ZSCAN23, ILF2P1, BTNL2, LFNG, PCDHB12, INO80D, SACS, FBXW7, TUT4, RP11-10G15.4, RP11-335E14.1,
CNOT2, OR9K2, UBN2, RP11-295P9.13, DENND4C, HNRNPDP2, CR848007.2, CTD-2517O10.5, ZNF141, GADD45G, RP11-399F4.1, CTD-2146O16.1, AC130709.1, BARD1, AP000857.2, GRIK2, ACVR2A, KANSL1L, NRARP, RP11-780M14.1, TPT1P10, PDS5B, DNAJA1P5, AC092642.1, CADPS,
NRXN1, ANKRD20A1, CTD-2119L1.1, HDAC9, PVRIG, OTUD4P1, GAPDHP42, PTPRZ1, P2RY1, RPL36P19, RP11-87N24.1, ZNF660, SUMO2P8, ZNF608, AC006042.8, PTPRQ, RP11-393I2.2, ATP1B1P1, PTPN2P1, ADGRB3, PHF14, RP11-15B24.3, RP11-57B24.1, NDUFB11P1, RP11-497H16.5,
KIAA1958, FNTAP2, RP11-144C15.2, NEUROD4, NECAP1P2, BTG1P1, CROCCP3, CBX5P1, ATP6V1G1P4, RP11-480I12.2, COX7CP1, TSPYL6, ZNF654, H4C6, PIGFP2, SEPSECS, RP11-213G2.3, AP000925.2, USP6NL, AKT3, CHAT, ANKRD26, ARMC8, GCNT1P4, RP11-974F13.5
